Organism: Homo sapiens
Source: ChEA3 tissue library, retina
Content: genes co-expressed with the factor in samples of this tissue

Co-expressed genes (300):
MYCT1, CD93, DNAJB8, AC005477.1, ADGRF5, ACTR3BP2, FCGR2C, XXBAC-BPG13B8.11, OPALIN, MTCO1P47, OR2W1, LCE6A, RP11-707M1.9, TPD52L3, OR2G3, IGKV2-10, CTB-88F18.4, OR52U1P, RP3-407E4.3, SLC4A1APP2, MTND1P16, RP11-698E18.1, OR8A1, ARHGEF15, RP11-335L23.2,
TRAV23DV6, OR4K17, FAM197Y6, MTND4P21, OR4D2, HNRNPA3P13, OR7A1P, RP11-72M10.7, AC007322.1, SNRPGP7, RP11-693N9.1, RP1-152L7.9, OR4A42P, OR5M11, KRT127P, CARM1LP, FAM177B, RP11-170L3.6, OR5B2, NMUR2, AC010154.2, ANGPT2, CTC-447K7.1, OR56A1, MTND6P17,
BUD31P1, RP11-508N22.11, NBPF13P, MTHFD2P2, ZNF736P5Y, DAZ4, SAGE3P, MTCO2P7, RP11-638L3.4, NIP7P1, AC073135.3, CLUHP2, RP11-468N14.3, RP11-627K11.5, OR7E117P, RP11-701B6.1, RP11-510P12.1, SLC17A4, AC012078.2, KLF18, OR8D1, CYP2AC1P, RP11-683L23.6, RP11-483E23.2, MTND4P5,
AC125634.1, KIF18BP1, OFD1P11Y, RBMY2EP, RP11-186O14.7, RP11-25D10.2, IGLV4-3, MTND2P2, MTCO1P18, AC062016.2, RP11-476J6.1, RP11-408E5.4, RP11-507A3.1, TARDBPP1, LMO2, RP11-44F14.4, CDH5, OR8G1, OR1L3, PRSS3P2, MTND1P29, CT45A5, TSPY4, RP11-118B18.3, RP11-274E7.1,
RP11-25D10.1, OR8K1, OR7E109P, TRIM53BP, GPX5, HSD3BP2, OR7E85P, RP11-157L3.3, MTCYBP17, OR8B6P, HNRNPA1P74, OR51F4P, OR11K2P, RP11-505K1.1, OR2T5, CCER1, RP11-35D5.4, GLRXP1, OR52B4, HNRNPA1P24, GS1-54N10.1, IGHVII-40-1, RP1-232L22__A.1, MTND4LP5, AC009313.2,
OR52M2P, MTCO1P43, OR11H1, RP11-56P9.11, IGLVIV-53, ABCG2, RPL23P11, IGHVII-31-1, MESTP4, OR1AB1P, FDPSP6, GAPDHP50, KIR2DL5B, RP11-618I10.4, TRAV26-2, IGHV3-32, NF1P1, OR56A3, PECAM1, OR5D17P, AC006326.3, OR14J1, OR5M10, OR7G2, RP11-747H12.1,
OR5B17, OR6C3, OR4A9P, OR4A40P, IGKV3OR2-5, RP11-323C15.1, RP11-61D1.2, OR10J7P, RP11-597A11.3, ARF1P1, RP11-962G15.2, OR51F2, RNASE3, DGKK, RPS29P24, ANHX, RP11-25J3.2, BMP10, CH17-60O17.6, RP11-338I24.1, MTND1P24, RP11-692C24.3, RP11-322A17.3, RBMY1HP, UGT2B27P,
PTCD2P1, DEFB132, HNRNPA1P17, RP11-793L10.1, RP11-632K21.7, OR8U8, MTND2P32, MTND1P2, GIMAP4, OR9M1P, OR4K11P, BCL9P1, RP11-480G7.3, ALOX15P2, OR11J2P, SPAM1, RP11-113D19.9, RPL23AP54, MRPS33P4, OR2AI1P, RP11-344L13.1, MTCO3P28, RP11-669M2.2, AC019185.3, KB-1582A10.2,
CALCRL, OR4R1P, ELL2P2, OR8K3, OR4C10P, TRAV22, AHCYP3, RP11-33E15.1, AC018880.2, OR13C7, RP11-185H22.1, OR5M13P, GLULP4, SMARCE1P2, SERPINA7P1, CTD-2535P7.2, SNX19P1, OR7G1, OR52N1, GIMAP7, OR2W2P, YPEL5P1, RP11-986E7.2, PDX1, OR52X1P,
IGHV3-6, TMEM247, OR2AM1P, OR2G1P, TRIM48, GAPDHP34, KRTAP4-6, RP5-859I17.2, OR9G4, LL22NC03-23C6.12, OR2M5, SLC13A1, RP11-790I12.3, OR5BJ1P, IGKV2D-14, PRSS59P, BPIFB6, RP11-15P13.1, KIR2DP1, RPL18AP17, HBBP1, HSPA8P17, AC104076.2, CLUHP1, VN1R31P,
CYP2C44, OR10G5P, AC092013.1, RP6-29D12.2, IGHV7-40, SLC5A4P1, OR7E83P, RP11-45D17.1, AE000660.21, CTD-3073N11.7, RP11-133L14.2, RP11-19P22.2, TRAPPC2P8, FRG2GP, RBMY2KP, RP11-993B23.1, TP53TG3C, OR7E4P, RBMY3AP, OR52J2P, IGHVII-22-1, OR10Z1, OR11H3P, AC005255.5, RP1-59B16.1,
RP11-313E19.1, OR52R1, OR4A4P, CTD-2206N4.5, MRPL57P1, SIRPD, AC063976.1, RPL23AP85, AC132479.4, TMT1AP1, RP11-362I1.2, USP9YP9, MTND6P16, MTATP6P25, SLC25A15P1, IGHV3OR16-7, RP11-424E7.5, RP11-812E19.12, C1QBPP1, DEFA7P, RP11-134C1.1, MTATP6P7, RP11-404F10.6, OR5BL1P, ACTR3BP5

Transcription factor: ZNF366 (zinc finger protein 366)
